# positional

Organism: Homo sapiens
Source: Harmonizome dataset GeneRIF Biological Term Annotations
Set type: biological term
Association: gene-biological term associations from literature-supported statements describing functions of genes
Measurement: association by literature curation

Genes (49):
- AAA1 (aortic aneurysm, familial abdominal 1)
- ABCB1 (ATP binding cassette subfamily B member 1)
- ABCG1 (ATP binding cassette subfamily G member 1)
- ADAM33 (ADAM metallopeptidase domain 33)
- ALOX5 (arachidonate 5-lipoxygenase)
- APOA2 (apolipoprotein A2)
- APOH (apolipoprotein H)
- APP (amyloid beta precursor protein)
- CHRNA7 (cholinergic receptor nicotinic alpha 7 subunit)
- COL8A2 (collagen type VIII alpha 2 chain)
- CTSK (cathepsin K)
- DPP10 (dipeptidyl peptidase like 10)
- EFNB1 (ephrin B1)
- EFNB2 (ephrin B2)
- GSTA1 (glutathione S-transferase alpha 1)
- HJV (hemojuvelin BMP co-receptor)
- HOXA13 (homeobox A13)
- IL23R (interleukin 23 receptor)
- JMJD1C (jumonji domain containing 1C)
- KCNA1 (potassium voltage-gated channel subfamily A member 1)
- KDM5A (lysine demethylase 5A)
- KIAA0319L (KIAA0319 like)
- LAMC2 (laminin subunit gamma 2)
- LRRTM3 (leucine rich repeat transmembrane neuronal 3)
- LTBP2 (latent transforming growth factor beta binding protein 2)
- MAPT (microtubule associated protein tau)
- MYP1 (myopia 1 (X-linked))
- MYP2 (myopia 2 (high grade, autosomal dominant))
- NBPF12 (NBPF member 12)
- NUAK1 (NUAK family kinase 1)
- PARK7 (Parkinsonism associated deglycase)
- PFN1P3 (profilin 1 pseudogene 3)
- PHF11 (PHD finger protein 11)
- PPP1CC (protein phosphatase 1 catalytic subunit gamma)
- PTK2 (protein tyrosine kinase 2)
- REEP3 (receptor accessory protein 3)
- RFX4 (regulatory factor X4)
- RYR1 (ryanodine receptor 1)
- SREBF1 (sterol regulatory element binding transcription factor 1)
- TAS2R38 (taste 2 receptor member 38)
- TMEM67 (transmembrane protein 67)
- TNFSF13B (TNF superfamily member 13b)
- TNFSF8 (TNF superfamily member 8)
- TNNI3 (troponin I3, cardiac type)
- TTN (titin)
- VKORC1 (vitamin K epoxide reductase complex subunit 1)
- WASF3 (WASP family member 3)
- WNT5A (Wnt family member 5A)
- ZIC3 (Zic family zinc finger 3)
